Transcription factor: EBF4 (EBF transcription factor 4)
Species: Homo sapiens
Database: ChEA3 tissue library, heart
Content: genes co-expressed with the factor in samples of this tissue

Co-expressed genes (300):
NCAPH2, PDE6B, RHPN1, RABL6, ZNF467, ANO8, VPS37D, INPP5E, RAPGEFL1, ZNF775, CLCNKB, EVL, CLASRP, TMC6, SGSM3, TAB1, KHK, SCNN1D, PLA2G4B, GCHFR, TCEA2, SHC2, PALD1, ZNF446, PTOV1,
QARS, PCIF1, NECAB3, SNTA1, ZNF653, NT5M, HAGHL, MED24, ARHGAP4, RFXANK, AKAP8L, PPP1R26, LRRC45, BAP1, FANCE, INO80B, RHOT2, IFT27, TMEM94, MARK2, RAB11FIP3, CLCNKA, SCMH1, KLHDC9, DAZAP1,
CHERP, ZNF692, HEXD, MIB2, PRMT1, CADM4, NELFB, PQBP1, DMAP1, PSMB7, HSPBP1, HID1, YJEFN3, INPPL1, SPSB4, MLST8, CIB2, FGD1, SCRIB, NTHL1, LRCH4, ZBTB17, ZNF517, REPIN1, XAB2,
DAB2IP, GPX4, CNTROB, TSPOAP1, GPS1, RFX1, PRKAR1B, CXXC1, SPAG7, ZNF777, CEP131, UBE2M, CIAO3, SGF29, PKDCC, CHST10, SHARPIN, POLL, LAMC3, RTKN, PSME1, SNRPD2, LLGL2, TBC1D10C, PTN,
GATA4, ZNF444, LRRC75B, ARVCF, PTH1R, PSD, RAB3IL1, ENKD1, CCAR2, DPH7, C1QL1, CCDC22, ZNF76, CPSF1, STRA13, UBTF, ZNF696, STARD3, CCDC167, INO80E, MATCAP1, SLC2A8, YJU2, POLDIP3, FOXP4,
ADAM11, NOC4L, IL11RA, RADIL, LDB1, FBRSL1, DOT1L, DNAJC4, PPP2R1A, ASIC4, NAA80, RNF31, CHCHD6, DEAF1, PRDX5, CCDC120, SOX8, ZNF74, ZNF276, TOP3B, ELAC2, PNCK, KAT2A, PDE9A, SNX15,
REM1, KCTD15, LIPT2, AAMP, HDAC6, PRCC, HDAC5, NFYC, ZFPM1, SAMD1, CTNNBL1, GAMT, DHX34, PATZ1, SGTA, KMT2B, CCDC124, TNNT2, BRF1, TMED1, RASGRP2, DUS1L, FBXO46, TSNARE1, SEMA4C,
PABPN1, SLC2A4RG, SOBP, SLC29A2, WSCD2, ARHGAP44, POLRMT, GGT1, SAT2, SIN3B, NUBP1, NFRKB, LHPP, APBB1, FBF1, LRRC23, THOP1, INTS9, UBE2O, POLM, STOML2, ZNF362, LPCAT4, CTDSP1, JUP,
DDX51, ZSCAN18, TBC1D10B, GALNT8, CDIP1, WDR6, HAND2, CCDC102A, RGS12, GLT1D1, CCDC61, PAK4, DALRD3, RGS14, SLC25A3, THYN1, GIGYF1, BICRA, GRIN2D, CD81, TJAP1, SSBP4, MARK4, C10orf95, PAGR1,
ZSWIM5, DENND2A, FUZ, CTBP1, UCK1, THOC6, SHLD1, SOX12, MMP15, PCED1A, IFT140, CORO7, DCAF15, MAPK8IP3, SCT, PPAN, FKBP8, XRCC1, BRAT1, PACS2, TELO2, ZNF219, PCGF2, SLC22A17, REEP2,
MAGOH, MTHFSD, PKN3, UQCRC1, COQ4, GPSM1, XRCC3, LAMTOR2, TUFM, TFPT, SCAF1, ZNF346, PPP1R16A, TRMT2A, MVB12B, GIT1, KATNB1, SPMIP6, PHF21A, LRFN4, ACTR5, PMF1-BGLAP, ZNF212, HROB, CEACAM21,
PRKD2, ARHGEF1, TBC1D13, SNAPC4, SPRY2, ILKAP, OGDHL, RALYL, GTF2IRD1, CA9, H2AX, N4BP3, ACAP3, GCK, OTUB1, NME4, NT5C, TRMU, PLCD1, RALGDS, ALDH4A1, CACNA1H, LRRC61, MLLT1, KLHDC3
